# Pyridoxine Dependency with Seizures

Organism: Homo sapiens
Source: SMPDB, Enrichment Map gene sets

Genes (13):
AADAT, AASS, ACAT1, ALDH7A1, DHTKD1, DLD, DLST, ECHS1, GCDH, HADH, PIPOX, SLC25A2, SLC7A2

Identifier: SMP0000571
